Organism: Escherichia coli K-12
Source: Gene Ontology annotations
Aspect: molecular function
Evidence codes: EXP inferred from experiment; IBA biological aspect of ancestor; IDA direct assay; IEA electronic annotation

Genes annotated directly (1):
- prs (ribose-phosphate diphosphokinase): enables, EXP PMID:2542328; IDA PMID:3009477; EXP PMID:6290219; EXP PMID:8679571; 2 more

GO term: ribose phosphate diphosphokinase activity
Catalysis of the reaction: D-ribose 5-phosphate + ATP = 5-phospho-alpha-D-ribose 1-diphosphate + AMP + 2 H+.
Identifier: GO:0004749
Synonyms: ribose-phosphate pyrophosphokinase activity
Parent terms: is a diphosphotransferase activity
